Organism: Homo sapiens
Source: Harmonizome dataset HumanCyc Pathways
Set type: pathway
Association: protein-pathway associations from curated pathways
Measurement: association by literature curation

Genes (9):
CMPK2, NME5, NME6, NME7, CMPK1, NME1, DTYMK, NME4, NME3

Gene list: pyrimidine deoxyribonucleotide phosphorylation
Link: http://humancyc.org/HUMAN/NEW-IMAGE?type=PATHWAY&object=PWY-7197
